autosomal dominant nonsyndromic deafness 72
Homo sapiens, Rat Genome Database disease ontology annotations

An autosomal dominant nonsyndromic deafness that has material basis in heterozygous mutation in the SLC44A4 gene on chromosome 6p21.

Identifier: DOID:0080268
Synonyms: autosomal dominant deafness 72; DFNA72; HEARING LOSS, AUTOSOMAL DOMINANT 72; SLC44A4-RELATED CONDITION
Parent terms: is a autosomal dominant nonsyndromic deafness
Evidence codes: IAGP association of genotype and phenotype

Genes annotated directly (1):
- SLC44A4 (solute carrier family 44 member 4): IAGP from OMIM; IAGP from ClinVar PMID:25741868; IAGP from ClinVar PMID:28492532
